Organism: Mus musculus
Source: Enrichr library MGI Mammalian Phenotype Level 4 2024
Set type: genes associated with a phenotype
Resource: http://www.informatics.jax.org/

Genes (13):
- C8ORF44-SGK3
- Dsg4 (desmoglein 4)
- Egfr (epidermal growth factor receptor)
- Foxn1 (forkhead box N1)
- Hr (Hr, lysine demethylase and nuclear receptor corepressor)
- Krt25 (keratin 25)
- Krt71 (keratin 71)
- Ksr1 (kinase suppressor of ras 1)
- Liph (lipase H)
- Pkp3 (plakophilin 3)
- Rhbdf2 (rhomboid 5 homolog 2)
- Scd1 (stearoyl-Coenzyme A desaturase 1)
- Sp6 (trans-acting transcription factor 6)

Set: Abnormal Hair Follicle Inner Root Sheath Morphology MP:0010685
